Organism: Gallus gallus
Source: Gene Ontology annotations
Aspect: cellular component
Evidence codes: IBA biological aspect of ancestor; IDA direct assay; IEA electronic annotation; ISS sequence or structural similarity

Genes annotated directly (15):
- BLOC1S1 (biogenesis of lysosomal organelles complex 1 subunit 1): part of, IEA
- DTX3L (deltex E3 ubiquitin ligase 3L): colocalizes with, IEA
- ITCH (itchy E3 ubiquitin protein ligase): colocalizes with, IEA
- LRP6 (LDL receptor related protein 6): colocalizes with, IEA | located in, IEA
- MAPKAP1 (mitogen-activated protein kinase associated protein 1): is active in, ISS; IEA
- PPP1R21 (protein phosphatase 1 regulatory subunit 21): is active in, IBA | located in, IEA; ISS
- PTPN1 (protein tyrosine phosphatase non-receptor type 1): is active in, IBA | located in, IEA; ISS
- SMAD7 (SMAD family member 7): located in, IDA (part of lens epithelial cell; part of lens fiber cell) PMID:17592637
- SNX4 (sorting nexin 4): is active in, IEA
- SNX7 (sorting nexin 7): is active in, IBA; IEA
- TLR3 (toll like receptor 3): is active in, IEA | located in, IEA
- TPD52L1 (tumor protein D52-like 1): located in, IDA PMID:12376003
- USP10 (ubiquitin specific peptidase 10): is active in, IBA | located in, ISS
- WASHC1 (WASH complex subunit 1): is active in, IBA | located in, IEA; ISS
- ZFYVE9 (zinc finger FYVE-type containing 9): located in, IDA (part of lens epithelial cell; part of lens fiber cell) PMID:17592637; IEA

Genes annotated directly: located in, IEA (114):
AP4M1, MYO1D, NF2, NOC4L, RAB32, ATP11A, ZFYVE16, ASTN2, TM9SF4, ARRDC4, TRAK1, SLC5A1, VPS11, PDDC1, SLC9A9, DBNL, WASHC5, HTT, USP8, KCNQ1, ERBB2, APOA5, ATP11B, MAP2K2, PTP4A3,
SNX32, RASEF, UVRAG, RAB31, HYAL3, NTRK1, STEAP2, RABGEF1, PLPP2, GPR107, KIAA0319, VPS18, RAB7L1, ECPAS, SNX5, MYO1B, RABEP1, VPS26A, TLR4, SORT1, RIN3, KDR, NISCH, PCSK9, ANKRD13B,
OCRL, ADRB1, RNF11, GGA1, SLC30A10, PLD4, DYSF, SLC9A3, LIPG, STX8, VPS41, VPS33A, MVB12B, RBSN, VPS16, SLC35D3, ANGPTL3, A0A8V0ZBQ3, VPS4A, TGFBRAP1, CNTNAP2, C12orf4, SLC11A2, WASF2, CXCR4,
NOX1, ATP11C, PICALM, APPL1, NTRK2, A0A8V1AJP1, ZFYVE26, ATP9A, COMMD1, CRYZL1, PTPN23, NIPA2, IGF2R, LMTK2, SGK3, SH3GL3, SLC9A6, UHRF1BP1L, VIPAS39, CFTR, TBC1D2B, ANKFY1, PRDX3, TFRC, HSPD1,
ARRDC3, GPER1, LRP1, MAP2K1, RAB22A, BACE1, RAB38, MIB2, FKBP15, WLS, DNER, ALS2, SNX1, VPS35

Genes annotated directly: is active in, IBA (21):
- A0A3Q2UD49
- A0A8V0XQV0
- A0A8V0Z6U3
- ATP6V0D1 (ATPase H+ transporting V0 subunit d1)
- EHD3 (EH domain containing 3)
- EHD4 (EH domain containing 4)
- F8A3 (coagulation factor VIII-associated 3)
- HMP19 (HMP19 protein)
- LOC107049991 (EH domain-containing protein 2-like)
- NEURL1B (neuralized E3 ubiquitin protein ligase 1B)
- NSG1 (neuronal vesicle trafficking associated 1)
- PLEKHF1 (pleckstrin homology and FYVE domain containing 1)
- PLEKHF2 (pleckstrin homology and FYVE domain containing 2)
- RAB11FIP5 (RAB11 family interacting protein 5)
- RAB14 (RAB14, member RAS oncogene family)
- RAB20 (RAB20, member RAS oncogene family)
- RAB21 (RAB21, member RAS oncogene family)
- RAB5B (RAB5B, member RAS oncogene family)
- RAB5C (RAB5C, member RAS oncogene family)
- RCSD1 (RCSD domain containing 1)
- WASHC2C (WASH complex subunit 2C)

Genes annotated directly: is active in, IBA | located in, IEA (24):
- ANKRD27 (ankyrin repeat domain 27)
- APP (amyloid beta precursor protein)
- ATP6V0D2 (ATPase H+ transporting V0 subunit d2)
- CLN6 (ceroid-lipofuscinosis, neuronal 6, late infantile, variant)
- EEA1
- HGS (hepatocyte growth factor-regulated tyrosine kinase substrate)
- INPP5F (inositol polyphosphate-5-phosphatase F)
- LDLRAP1 (low density lipoprotein receptor adaptor protein 1)
- MELTF (melanotransferrin)
- MGRN1 (mahogunin ring finger 1)
- PHETA1 (PH domain containing endocytic trafficking adaptor 1)
- PHETA2 (PH domain containing endocytic trafficking adaptor 2)
- RPS6KC1 (ribosomal protein S6 kinase C1)
- RUBCN (rubicon autophagy regulator)
- SNX13 (sorting nexin 13)
- SNX16 (sorting nexin 16)
- SNX17 (sorting nexin 17)
- SNX27 (sorting nexin family member 27)
- SXPH (saxiphilin)
- TBC1D16 (TBC1 domain family member 16)
- TF (transferrin (ovotransferrin))
- VPS8 (VPS8 subunit of CORVET complex)
- WDFY1 (WD repeat and FYVE domain containing 1)
- WDFY2 (WD repeat and FYVE domain containing 2)

Genes annotated directly: located in, IEA; ISS (6):
- EPHA3 (EPH receptor A3)
- EPHA4 (EPH receptor A4)
- PACSIN2 (protein kinase C and casein kinase substrate in neurons 2)
- SH3GL2 (SH3 domain containing GRB2 like 2, endophilin A1)
- SORL1 (sortilin related receptor 1)
- TBCK (TBC1 domain containing kinase)

Genes annotated directly: located in, ISS; IEA (7):
- ANXA1 (annexin A1)
- CCDC93 (coiled-coil domain containing 93)
- RABGAP1L (RAB GTPase activating protein 1 like)
- STX10 (syntaxin 10)
- TMEM230 (transmembrane protein 230)
- TOLLIP (toll interacting protein)
- TOM1 (target of myb1 membrane trafficking protein)

Further genes annotated to more specific terms (74):
ATP13A4, CLVS2, PLD3, CMTM6, PMEPA1, CATSPER4, LITAF, UBXN6, APPL2, WDR81, GGA3, DOP1B, ARL8B, LAMP5, MARCHF8, ENTREP1, VTI1B, CDC50A, ATP13A3, WDR91, SNX2, SLC15A4, LOC419080, INPP4A, LDLRAD4,
VPS33B, TMEM184A, ATP7A, OSBPL6, TECPR1, KCNH1, RAC1, SNX21, SLC31A1, SLC1A1, NEU3, OVAL, EPHA8, EGFR, ARC, STX12, ABCB6, EPHB1, CLVS1, SNX20, PI4K2A, SNX8, NAPEPLD, MARCHF3, A0A8V0YC00,
CLCN3, MARCHF1, SH3GL1, TMEM63A, TMEM163, MTMR2, ZFYVE28A, GPR65, RCC2, STAM2, PIKFYVE, DAGLA, PI4K2B, INPP5B, SNX19, SLC5A7, ZFYVE28B, TMEM207, TMEM63B, PDLIM4, GGA2, SYNDIG1, STAM, RUFY1

GO term: early endosome
A membrane-bounded organelle that receives incoming material from primary endocytic vesicles that have been generated by clathrin-dependent and clathrin-independent endocytosis; vesicles fuse with the early endosome to deliver cargo for sorting into recycling or degradation pathways.
Identifier: GO:0005769
Parent terms: is a endosome
Child terms with annotated genes: early endosome membrane (112); early endosome lumen (2); postsynaptic early endosome (2)
